Disease: cocaine dependence
Species: Xenopus tropicalis
Database: Alliance of Genome Resources disease annotations
Description: A drug dependence that is a psychological dependency on the regular use of cocaine.
Identifier: DOID:9975
Synonyms: cocaine addiction; cocaine dependences
Parent terms: is a Cocaine-Related Disorders; is a drug dependence
Evidence codes: IEA electronic annotation

Associated genes (68):
- htr3a (5-hydroxytryptamine (serotonin) receptor 3A, ionotropic): implicated via orthology, IEA based on HTR3A (Hsa)
- per2 (period circadian regulator 2): implicated via orthology, IEA based on PER2 (Hsa)
- comt (catechol-O-methyltransferase): implicated via orthology, IEA based on COMT (Hsa)
- oprm1 (opioid receptor, mu 1): marker via orthology, IEA based on OPRM1 (Hsa)
- gabbr1 (gamma-aminobutyric acid (GABA) B receptor, 1): implicated via orthology, IEA based on GABBR1 (Hsa)
- mapk1 (mitogen-activated protein kinase 1): implicated via orthology, IEA based on Mapk1 (Rno)
- oprd1 (opioid receptor delta 1): implicated via orthology, IEA based on OPRD1 (Hsa)
- htr2a (5-hydroxytryptamine (serotonin) receptor 2A, G protein-coupled): implicated via orthology, IEA based on HTR2A (Hsa), Htr2a (Rno)
- col21a1 (collagen, type XXI, alpha 1): implicated via orthology, IEA based on COL21A1 (Hsa)
- cnr1 (cannabinoid receptor 1 (brain)): implicated via orthology, IEA based on Cnr1 (Rno)
- chrna3l (cholinergic receptor, nicotinic alpha 3 like): implicated via orthology, IEA based on CHRNA3 (Hsa)
- homer1 (homer scaffold protein 1): implicated via orthology, IEA based on HOMER1 (Hsa), Homer1 (Rno)
- grin2b (glutamate receptor, ionotropic, N-methyl D-aspartate 2B): marker via orthology, IEA based on Grin2b (Rno)
- nsf (N-ethylmaleimide sensitive factor): implicated via orthology, IEA based on NSF (Hsa)
- gria2 (glutamate receptor, ionotropic, AMPA 2): implicated via orthology, IEA based on Gria2 (Rno)
- faah.2 (fatty acid amide hydrolase, gene 2): marker via orthology, IEA based on Faah (Rno)
- chrnb3 (cholinergic receptor, nicotinic beta 3): implicated via orthology, IEA based on CHRNB3 (Hsa)
- ngf (nerve growth factor): marker via orthology, IEA based on NGF (Hsa)
- homer2 (homer scaffold protein 2): implicated via orthology, IEA based on Homer2 (Rno)
- LOC100490385 (glutathione S-transferase P 1): implicated via orthology, IEA based on GSTP1 (Hsa)
- ccser1 (coiled-coil serine rich protein 1): implicated via orthology, IEA based on CCSER1 (Hsa)
- srcin1 (SRC kinase signaling inhibitor 1): implicated via orthology, IEA based on Srcin1 (Rno)
- fosb (FBJ murine osteosarcoma viral oncogene homolog B): marker via orthology, IEA based on Fosb (Rno)
- prl (prolactin, gene 1): marker via orthology, IEA based on PRL (Hsa)
- gabra2 (gamma-aminobutyric acid (GABA) A receptor, alpha 2): marker via orthology, IEA based on Gabra2 (Rno)
- LOC101730710 (glutathione S-transferase P 1): implicated via orthology, IEA based on GSTP1 (Hsa)
- gria1 (glutamate receptor, ionotropic, AMPA 1): marker via orthology, IEA based on Gria1 (Rno) | implicated via orthology, IEA based on Gria1 (Rno)
- oprk1 (opioid receptor kappa 1): implicated via orthology, IEA based on OPRK1 (Hsa)
- htr2c (5-hydroxytryptamine (serotonin) receptor 2C, G protein-coupled): implicated via orthology, IEA based on Htr2c (Rno)
- bdnf (brain-derived neurotrophic factor): implicated via orthology, IEA based on BDNF (Hsa), Bdnf (Rno)
- drd2 (dopamine receptor D2): implicated via orthology, IEA based on DRD2 (Hsa); IEA based on DRD2 (Hsa), Drd2 (Rno)
- LOC100497196 (prolactin): marker via orthology, IEA based on PRL (Hsa)
- LOC100135405 (uncharacterized LOC100135405): implicated via orthology, IEA based on COMT (Hsa)
- smad3 (SMAD family member 3): implicated via orthology, IEA based on Smad3 (Rno)
- ankk1 (ankyrin repeat and kinase domain containing 1): implicated via orthology, IEA based on ANKK1 (Hsa)
- fos (FBJ murine osteosarcoma viral oncogene homolog): marker via orthology, IEA based on Fos (Rno)
- tph2 (tryptophan hydroxylase 2): implicated via orthology, IEA based on TPH2 (Hsa)
- oprl1 (opiate receptor-like 1): implicated via orthology, IEA based on Oprl1 (Rno)
- acvr2a (activin A receptor type 2A): implicated via orthology, IEA based on Acvr2a (Rno)
- manea (mannosidase, endo-alpha): implicated via orthology, IEA based on MANEA (Hsa)
- nr3c1 (nuclear receptor subfamily 3 group C member 1): marker via orthology, IEA based on Nr3c1 (Rno)
- rabep2 (rabaptin, RAB GTPase binding effector protein 2): marker via orthology, IEA based on Rabep2 (Rno)
- sirt1 (sirtuin 1): marker via orthology, IEA based on Sirt1 (Rno)
- tenm3 (teneurin transmembrane protein 3): implicated via orthology, IEA based on TENM3 (Hsa)
- dagla (diacylglycerol lipase, alpha): marker via orthology, IEA based on Dagla (Rno)
- npy2r (neuropeptide Y receptor Y2): implicated via orthology, IEA based on NPY2R (Hsa)
- pdyn (prodynorphin): implicated via orthology, IEA based on PDYN (Hsa)
- slc1a2 (solute carrier family 1 member 2): implicated via orthology, IEA based on Slc1a2 (Rno)
- camk4 (calcium/calmodulin-dependent protein kinase IV): implicated via orthology, IEA based on CAMK4 (Hsa)
- ntrk2 (neurotrophic receptor tyrosine kinase 2): implicated via orthology, IEA based on Ntrk2 (Rno)
- lrrc7 (leucine rich repeat containing 7): implicated via orthology, IEA based on LRRC7 (Hsa)
- LOC100498019 (prolactin): marker via orthology, IEA based on PRL (Hsa)
- mgll (monoglyceride lipase): marker via orthology, IEA based on Mgll (Rno)
- klhl5 (kelch like family member 5): implicated via orthology, IEA based on KLHL5 (Hsa)
- creb1 (cAMP responsive element binding protein 1): implicated via orthology, IEA based on CREB1 (Hsa), Creb1 (Rno); IEA based on Creb1 (Rno) | marker via orthology, IEA based on Creb1 (Rno)
- napepld (N-acyl phosphatidylethanolamine phospholipase D): marker via orthology, IEA based on Napepld (Rno)
- grm5 (glutamate receptor, metabotropic 5): implicated via orthology, IEA based on Grm5 (Rno); IEA based on GRM5 (Hsa)
- trpv1 (transient receptor potential cation channel, subfamily V, member 1): implicated via orthology, IEA based on Trpv1 (Rno)
- cnr2 (cannabinoid receptor 2): implicated via orthology, IEA based on Cnr2 (Rno)
- smarca4 (SWI/SNF related BAF chromatin remodeling complex subunit ATPase 4): implicated via orthology, IEA based on Smarca4 (Rno)
- prl.2 (prolactin, gene 2): marker via orthology, IEA based on PRL (Hsa)
- gabrd (gamma-aminobutyric acid (GABA) A receptor, delta): marker via orthology, IEA based on Gabrd (Rno)
- avp (arginine vasopressin): marker via orthology, IEA based on Avp (Rno)
- sirt2 (sirtuin 2): marker via orthology, IEA based on Sirt2 (Rno)
- comt.2 (catechol-O-methyltransferase gene 2): implicated via orthology, IEA based on COMT (Hsa)
- prmt6 (protein arginine methyltransferase 6): marker via orthology, IEA based on PRMT6 (Hsa)
- egr1 (early growth response 1): marker via orthology, IEA based on Egr1 (Rno)
- tacr3 (tachykinin receptor 3): implicated via orthology, IEA based on TACR3 (Hsa)
